# inositol-1,2,4,5-tetrakisphosphate 5-phosphatase activity

Organism: Candida albicans SC5314
Source: Gene Ontology annotations
Aspect: molecular function
Evidence codes: IEA electronic annotation

Catalysis of the reaction: 1D-myo-inositol 1,2,4,5-tetrakisphosphate + H2O = 1D-myo-inositol 1,2,4-trisphosphate + phosphate.

Genes annotated directly (1):
- INP52: enables, IEA

Identifier: GO:1990649
Parent terms: is a inositol tetrakisphosphate phosphatase activity
